PMC4910876 F2
Homo sapiens, Enrichr library PFOCR Pathways 2023

Study: PMC4910876
Set type: genes read from a pathway figure of a published paper
Resource: https://pfocr.wikipathways.org/

Genes (12):
- DEPTOR (DEP domain containing MTOR interacting protein)
- INSR (insulin receptor)
- IRS1 (insulin receptor substrate 1)
- IRS2 (insulin receptor substrate 2)
- JAK2 (Janus kinase 2)
- MLST8 (MTOR associated protein MLST8)
- MST1 (macrophage stimulating 1)
- MTOR (mechanistic target of rapamycin kinase)
- OSR1 (odd-skipped related transcription factor 1)
- PDK1 (pyruvate dehydrogenase kinase 1)
- RICTOR (RPTOR independent companion of MTOR complex 2)
- TSC2 (TSC complex subunit 2)
